microRNA set: GO0017183 peptidyl diphthamide biosynthetic process from peptidyl histidine
Species: Homo sapiens
Database: miEAA, miRWalk GO mature

microRNAs (8):
hsa-let-7a-5p, hsa-miR-106b-3p, hsa-miR-124-3p, hsa-miR-193b-3p, hsa-miR-197-3p, hsa-miR-25-3p, hsa-miR-615-3p, hsa-miR-769-5p
